Organism: Drosophila melanogaster
Source: Gene Ontology annotations
Aspect: molecular function
Evidence codes: IEA electronic annotation; ISS sequence or structural similarity

Genes annotated directly (1):
- Hph (HIF prolyl hydroxylase): enables, IEA; ISS PMID:11598268

GO term: hypoxia-inducible factor-proline dioxygenase activity
Catalysis of the reaction: 2-oxoglutarate + L-prolyl-[hypoxia-inducible factor alpha subunit] + O2 = CO2 + succinate + trans-4-hydroxy-L-prolyl-[hypoxia-inducible factor alpha subunit].
Identifier: GO:0160082
Synonyms: HIF prolyl hydroxylase
Parent terms: is a peptidyl-proline 4-dioxygenase activity
